# Fizzy drink intake 100170

Organism: Homo sapiens
Source: Enrichr library UK Biobank GWAS v1
Set type: genes mapped to variants associated with a trait
Resource: https://www.ukbiobank.ac.uk/tag/gwas/

Genes (25):
- JAG1 (jagged canonical Notch ligand 1)
- SLC26A4 (solute carrier family 26 member 4)
- OR2K2 (olfactory receptor family 2 subfamily K member 2)
- ZNF83 (zinc finger protein 83)
- CNMD (chondromodulin)
- SEMA3D (semaphorin 3D)
- TMEM38B (transmembrane protein 38B)
- ARAP2 (ArfGAP with RhoGAP domain, ankyrin repeat and PH domain 2)
- NOCT (nocturnin)
- AGBL1 (AGBL carboxypeptidase 1)
- NUDT12 (nudix hydrolase 12)
- TAFA1 (TAFA chemokine like family member 1)
- PCDH7 (protocadherin 7)
- NFIA (nuclear factor I A)
- XRN2 (5'-3' exoribonuclease 2)
- SNX31 (sorting nexin 31)
- PTPRN2 (protein tyrosine phosphatase receptor type N2)
- PTPRT (protein tyrosine phosphatase receptor type T)
- GUCY2F (guanylate cyclase 2F, retinal)
- C8orf34 (chromosome 8 open reading frame 34)
- KIF13A (kinesin family member 13A)
- COL23A1 (collagen type XXIII alpha 1 chain)
- PTPRU (protein tyrosine phosphatase receptor type U)
- GC (GC vitamin D binding protein)
- EFNA5 (ephrin A5)
